Organism: Mus musculus
Source: Gene Ontology annotations
Aspect: molecular function
Evidence codes: IBA biological aspect of ancestor; IDA direct assay; IEA electronic annotation; ISO sequence orthology; ISS sequence or structural similarity

Genes annotated directly (6):
- Ro60 (Ro60, Y RNA binding protein): enables, IDA PMID:14680639
- Sf3b3 (splicing factor 3b, subunit 3): enables, IBA
- Snrpa1 (small nuclear ribonucleoprotein polypeptide A'): enables, IEA; IBA
- Lsm2 (LSM2 homolog, U6 small nuclear RNA and mRNA degradation associated): enables, IBA
- Isg20 (interferon-stimulated protein): enables, ISS; ISO
- Coil (coilin): enables, IBA

GO term: U2 snRNA binding
Binding to a U2 small nuclear RNA (U2 snRNA).
Identifier: GO:0030620
Parent terms: is a snRNA binding
